Organism: Homo sapiens
Source: ChEA3, ENCODE ChIP-seq library
Content: genes bound by the factor in one ENCODE ChIP-seq experiment

Putative targets (1950):
HSDL2, NHLRC1, SECISBP2L, ITGA10, CEBPA, FAM162A, MLLT11, MYO1B, GDF15, HOTAIRM1, FITM2, OR2L13, CETN4P, CNGA4, COMTD1, CTR9, ZBED11, TBC1D25, N4BP2, VTN, ZNF783, RIMS1, HAUS7, MORF4L2, HEXIM2,
POLR2J3, BOLA3-DT, SDC1, CYB5R4, DNMT3B, CATSPER4, SF1, MRPL44, HMSD, UBL7, SGCE, CLGN, FAM124A, CCDC7, MIR1915, ETS2, TCN1, POU2F1, ZC3H13, RAD1, ZNF384, SPEF1, RPL36A-HNRNPH2, TGFBR2, ZNF785,
CCDC6, HCG25, RNF224, GLIPR1L2, LTBR, RNF103, TMEM179B, DDOST, RFC2, SEMA6A, STARD7, ALDH2, UBE2D1, DET1, M6PR, IRAG1-AS1, KLHL3, FBXO46, SLC37A4, VRK2, SLC16A9, STX16-NPEPL1, ZBTB33, RIGI, PSMB7,
SCAF8, RBM48, TOM1L2, SYS1, BOLA3, ATP6V0B, ZC3H7A, BCAT2, VPS72, ANKRD6, ZC3H14, TOMM22, POMT2, TSPEAR, ERCC5, MAPT, RDH13, PIP4P2, BTC, OTUD7B, COMMD2, TCTN3, ADGRG6, WIPF2, MACROD1,
ARMC1, TARS2, CATSPERD, PHLDA1, RBM17, TPH2, CLU, ENTREP3, MIR100HG, HACD1, CCDC142, F5, SIRT1, IER3, DGAT1, PCGF5, SWAP70, SLC50A1, PIR, GALT, TTLL4, TNFRSF10A, MCIDAS, HACL2, FCHO2,
HYOU1, TMEM242, KDM5A, MIR1247, ARSK, MOXD1, SNORD50B, UBOX5, ACOT4, GPR156, ARSA, FUCA1, EXT2, RNF6, DCLRE1B, WFDC10A, P4HA1, MIR155HG, GLTP, TSTD2, ZC3H10, CIRSR, CREM, ATP10D, MARVELD2,
HPD, NSL1, PACSIN3, AHCY, NSUN6, ZNF843, ZFP36L1, DDX46, C2CD4A, PSMD8, SEC62, TDG, APBA3, LMO1, RPL5, ELMOD1, ARL2, SLC19A2, MRPS33, ANXA2P2, KIF21A, PRTFDC1, GADL1, TMEM106C, GNPDA1,
TNFRSF21, SERGEF, ESYT1, TOR2A, PITX3, SNAR-G1, STAG1, ENOSF1, CNNM4, CCZ1, DOP1A, SPINK1, ACKR3, EPM2A, METTL5, CDC16, SDHAP3, ZNF212, RPS10-NUDT3, RIDA, CCPG1, RAPGEF3, COL21A1, UBFD1, TALDO1,
MCFD2, TMEM150A, CPEB3, CALCOCO2, INO80D, PRKCH, ALG10, TMEM255B, SLC60A2, HDAC11, ENPP4, SAE1, NR2C1, GRK2, AP2A2, MIR3188, HS1BP3, TUBA4A, VPS36, PAH, PCNX1, ZNF525, REXO2, SH3GL1, SNX3,
TBPL1, MYCBPAP, CUL5, CERS5, RBKS, AKAP5, RPGRIP1L, MDM2, DAGLA, PYROXD1, SGTA, IQGAP2, DBNDD1, MIS18BP1, SLC37A2, EID2, LRRC4C, R3HCC1, MAPK1IP1L, APBB1, PANK2, TRIM47, TMED1, TOMM6, RGPD8,
CCDC88A, TBL2, MAP4K2, MICAL1, F7, DPP9, TAF1B, SLC14A2, GHITM, HACL1, PPP1R14A, MIEF1, CREB3, PSD3, PDXDC1, TRIB3, DUSP11, IGBP1, CMTR2, CDC42BPG, POLR1F, SPECC1L, PXDC1, COQ6, NT5DC3,
XYLB, FAM133B, NIP7, CES3, MIR449C, SCRN2, PEG10, F10, EIF5B, ARG2, SYPL1, TSSK3, LAMC3, NPY1R, SEMA3F, KDM1A, GOT2, TMC5, CRACR2A, ITGB4, IL18, DDX50, MDC1, DPH7, PDRG1,
NEK5, UNC5B, KITLG, SPRYD4, COCH, ILK, ABCA17P, PUS7L, CCR1, SELL, TMED8, GGACT, UBXN2B, TEX22, CLDN1, POP1, MTHFD1L, RRP1, EIF4EBP3, CCDC149, HTR7, NDUFB10, PRRC2C, PPP1R12A, ZMYND12,
SLIT1, CFAP58, NDST3, IQCB1, ATP6V0D1, TTPAL, HMX2, FASN, MIR143, PAIP2, LINC02389, TMED3, DEGS1, DPP8, RPIA, ASAH1, FRS3, LETMD1, ISM1, CHDH, VPS4A, ABHD6, EDN1, PIH1D1, ARHGAP22,
RND3, BARX2, COPE, KIF16B, ZFAND4, CREG2, ASB8, BACE1, PMPCB, INSYN2B, WNT9B, INTS5, EPDR1, GYS1, GRIK4, SOCS2, GTF2F2, B3GAT3, EXOSC1, PRKAA1, SNX11, SUGT1P3, VPS25, CAPN13, FANCA,
TPST1, CNKSR1, ANKRD46, DAZAP2, TRIM68, HNRNPUL1, SHTN1, FOXA2, DEFB1, HS3ST1, DNAJC11, RPL26L1, SOAT1, RASGEF1C, ESAM, ANKS6, SLC17A9, KAT2B, BICRA, CMC1, TMEM150C, GOSR1, FTO, DPP3, CCND1,
MBD2, PPP1R9A, ABHD3, MOB3B, ZNF346, CCDC90B, RPGR, IPO9, TDRD7, OTUD3, ZNHIT1, HTR1E, KCTD19, ODAD1, HEBP2, TRAPPC6A, RNF43, ZNF354A, ZNF860, SLC25A44, UBE3D, JADE1, AQP11, ZNF337, EARS2,
IER2, CNIH1, TRIM3, KIF9-AS1, TNS1, ODAD3, EPHA1, TMEM223, ACAT1, PTPRE, RAB1A, ZC3H12D, TIPARP-AS1, MPZL2, ITGAV, SLC35B4, SPAST, TAF1C, PPP2CB, THAP3, KLHDC9, GSTA4, ZNF280C, PPA2, MYSM1,
CALHM5, TSFM, BLOC1S2, MYO5B, TBC1D14, CDC73, DHRS11, PPP1CB, HIC1, XPR1, MAP3K20, NDUFAB1, TTC21B, ASB6, MRPL12, PLEKHJ1, MYH7B, PTP4A1, STYK1, YME1L1, TFIP11, GDPD1, DEF8, ZNF133, MRPL17,
TMEM14A, TPGS2, SNX17, LIN7B, H4C4, C1QBP, MRPL48, PDE4A, PLEKHM1P1, TP53I11, RPLP0, SNX2, IWS1, LMNB1, ACBD7, COPS4, TMBIM1, OSGEPL1, TRMT2A, ABLIM3, NABP2, FAM199X, ALDH7A1, MCCC1, RNF216P1,
ABHD5, NRF1, GUSBP1, PSAP, NCOA5, BLM, ETNK1, RARS1, SREK1IP1, HMGN3, PARL, ASNS, TIAM1, SRP9, ARL8B, HDDC3, EP300, SLC12A2, HEXB, ZNF341, COBLL1, ABCC3, FNIP1, ZNF114, CTSC,
FAM3C, RBM15B, ARV1, ZNF354B, PTPN18, QDPR, ASF1A, TUBGCP3, CPNE2, KIZ, PCM1, ZNF593, PRELID1, RAD54B, LRRC8A, NPPC, CYB5B, TCHP, CPNE1, SRSF4, BRD7, WDR5B, DECR1, GABPB2, SMAGP,
MATK, FBXO42, HIBCH, HSDL1, ANO3, CEBPB, WDFY2, DYNLT2, PRKCQ, SLC27A2, GPRC5A, PCSK5, SNHG20, PDLIM1, VPS37D, TOMM20L, DAPK3, COA5, TOM1L1, SLC37A3, CDC25B, MICAL3, OLFML3, MIR3939, DHRS13,
P2RX4, EFHD1, ADCK5, RRS1, PEX11A, VIRMA, PIGC, MOCS3, HADHB, ANKRD44, SGSM3, PPP6C, CEP57L1, ARB2A, CHD9, MTERF1, RBM19, DLL4, NOXA1, NUP43, MINDY2, GREB1L, SCRN3, TSPAN6, SLC25A5-AS1,
FXR1, GNPDA2, ANP32B, STAT1, ADSS2, ANKH, UNC13B, UNC79, MZT2A, TBX21, F2RL1, INPP5E, MED17, TMOD4, SNAR-H, TMEM51, SERPINH1, NBL1, FBXL13, TLR6, RAB7A, SLC26A6, FBXO34, LINC00240, POLR2C,
EHD2, USP3, MPPED2, OXTR, RPS4X, OMA1, DHCR7, DENND1B, CCDC69, MYRIP, CENATAC, MAST1, PHAX, NOC3L, TGFBI, CYB561D1, ANTXR1, TRAPPC11, RWDD3, RAPGEF6, LENG1, IGHMBP2, FRMD4B, SLC43A1, TOMM34,
TUFT1, IFT81, PKN3, TMEM120A, C2CD3, CADM1, WIPF3, ERCC6, ULBP1, GTPBP10, NDST2, SLC9A5, TUBG1, MIR4783, TIRAP, POLR2D, ZNF761, DIAPH2, ZNF746, LRRTM3, NEURL3, GNAS, KRTCAP2, FAM66B, ZNF266,
ANKRD18DP, SAMD10, DNAJC9, AADAT, ZNF221, ZNF600, RPS3A, TRA2B, PCCB, SEC14L1, LMBRD1, ATAD1, CD8A, GTF2F1, FAF2, MRPL58, SORL1, BEND3, ZNF526, GPSM2, PPP1CA, BAHD1, PRKAG1, CCNJ, SLC61A1,
NDUFA6, SNHG7, STARD3, SELENOV, IL11RA, FRA10AC1, CASP7, EXTL3, ROM1, RGS9, C2CD5, SLC2A11, TMX4, ACTL8, SMARCD1, LINC00466, CCNT1, SMYD3, CATSPERG, DYNLL1, ZBTB39, LPGAT1, ELOVL7, TM2D3, GOLPH3,
NCKIPSD, PDCD11, RPL36A, DHRS7, RDX, MTFP1, NDUFV1, KHDC4, PFKFB2, RND1, RELT, CLTB, LRRK2, RNF114, PKNOX2, LRP2, SRRT, USP14, EMC9, MIR1538, RINT1, WRNIP1, CSRNP3, DTWD2, RHOT1,
CASTOR3P, CIB2, GEMIN4, NAE1, AP4E1, PLPPR1, COX15, CREB3L4, KIFAP3, HELQ, UBQLN4, MARCHF5, COL6A4P1, OCLN, CCDC83, H4C16, RPL11, IZUMO4, LAPTM4A, SNORA17A, KIAA0040, SNORD111B, WDR83OS, AARS2, MED21,
SNAI3-AS1, PISD, CLNS1A, TTYH2, SLC16A14, ITPRID2, RIT1, SCN9A, MARVELD3, RCAN2, NUDT22, STARD10, TMEM11, NLRX1, SLC5A10, WNT5A, FNTB, RFT1, GPRC5B, ADAMTSL5, DOCK6, FXN, ABCA2, TBCA, MIR4322,
NCKAP1, MMS19, KHK, ZNF607, SMTNL2, MKNK2, ABHD1, TRAF1, EIF4EBP2, NOTUM, SKA3, COPS7A, PRICKLE3, AKT2, NOL9, BIRC3, NCEH1, SAMD11, CASP10, LRWD1, PBLD, CEP104, MMP10, ABCA7, METTL9,
BLOC1S5-TXNDC5, GDE1, PPIH, HTT-AS, ERMN, YKT6, RHBDD2, CPSF1, HSF2, DNM1L, RSF1, PSMD12, TIMP2, INTS9, LHFPL5, SLC34A2, NDUFB11, GJC3, IFT38, POLR2J4, GRIN2C, INTS1, SNAPIN, ZNF25, DAB2,
GPR37L1, TYSND1, ZNF841, SETD1A, MNAT1, XKR5, DBNDD2, PTPRM, NSMCE4A, ROR2, TMEM106A, ROMO1, PDLIM7, PLCXD2, MYC, MYO19, HPDL, FAM225A, RPL10A, UBA6-DT, DHX34, ZNF781, MS4A15, HOOK2, WDR41,
ZSCAN25, DPY30, THOC2, POFUT1, GLTPD2, DDX52, MELTF-AS1, MALL, PTP4A2, LPAR1, APOBEC3C, GAPVD1, NHERF4, IRAK2, EIF1B, THAP2, ILF2, CUX1, ITGA1, SPINK2, ABCD2, HSPH1, LAMTOR5, HSPA4L, CHD8,
SIRT4, FBXO43, TLR1, NTRK2, RNLS, FCHSD1, FAM131C, KCTD18, PLEKHA8P1, CDK20, RBM47, KCTD12, NKIRAS1, ADAM17, MUS81, RBM10, MYOF, ZNF502, LNX1, LRRC71, NOP14, TMEM272, ARF4, ZBBX, CYP2R1,
QRFP, NID1, TEN1, TDRKH, AMT, RAB18, ZNF765, USPL1, TLE3, MALAT1, GGCX, TET1, RPS15, CLP1, MED12L, ZNF696, PTGS2, RETREG2, ULK3, HADHA, SNORD1C, HSPA2, CRLF3, NEGR1, CHD1L,
GCHFR, CECR3, EIF2B4, HLA-H, TMEM18, SPATA2L, HIBADH, GPR176, STEAP1B, CDKN2B-AS1, COL6A2, PHKG1, DCBLD1, FANCI, CXCL3, USP4, DCUN1D4, IDH3G, DGCR6, CRYBB2P1, KIFC3, RPL38, PRSS50, PINK1, DENND6B,
SH3BGRL3, B4GALT3, MAPK8IP3, MTG1, MNMIP1, SLAIN2, TADA1, SPEF2, IFT46, RUFY2, TIMM8B, RAB11FIP2, EIF2S1, ATMIN, RNF123, RASL11B, FBXL9P, SOS1, POLR3E, CPNE4, MMAA, CHMP5, FBXO7, CAV1, MEIG1,
ALCAM, FIBP, RALGAPA1, NTHL1, GALNT16, PKIG, PIERCE2, POU5F2, SULF2, UBE2O, EOMES, ZNF197, CTNNA2, SRGAP3, UCHL5, GSTP1, EIF1B-AS1, EIF4E2, BCOR, RPS10, REEP5, DEF6, KLRG2, AQR, SFI1,
NR2E1, SRSF3, KIAA1328, SPPL3, HOXD10, SOX13, DYNC2H1, APBB2, IL17RB, LUC7L2, PRPF6, ZNF674, ZNF425, HSD17B6, EIF3G, RP9P, CSK, FKBPL, BCAS4, FCHSD2, SLC36A1, CCDC59, CCDC144CP, ENOX1, CCZ1B,
RRP8, GTSE1, ALG13, MIR130A, MZT2B, NADK2, OSBPL10, PPM1F, BAK1, ZNF268, SEC31A, MAT2B, ITGB3, LRRC59, TIPRL, ZNF219, SYCE3, BPGM, ENDOG, ASB13, SHC4, PIK3IP1, CT62, HM13, SMG7-AS1,
ZDHHC7, GPCPD1, MAPK14, AACS, LMTK2, RPP40, TRAF6, CHST14, FAM168A, SCO2, ALG5, ANKRD63, NFU1, SLC2A10, ARHGDIA, REPS1, ZNF264, GGNBP1, ZNF585A, CAMK2D, GRAMD1C, SV2B, UBE2L6, PIGW, EI24,
PCNA, CISD3, DDX20, ZNF544, SPATS2, NUCB1, SLC25A4, EMP2, UBAC2, PIGF, ECD, ARPC3, HEATR5A, MREG, HIF1AN, CAMLG, ANKRD52, RMDN1, LOH12CR2, PRELP, UQCRC1, MIEN1, P4HTM, FBXW5, PHB2,
RAB14, RPL7L1, PACC1, FADS1, TMEM184A, BCRP2, ERMP1, TMEM44, DCTN1, ARMC10, RGMB, PCDH15, RERE, DTD1, PLBD1, ZNF589, ATP5MK, BNIP1, SNTA1, CPNE3, GPR160, NKX2-1, ELMO2, PPP1R3D, PCSK6,
MIR31HG, F2R, LPIN3, SCN2A, STOML1, EMID1, RUSC2, HLCS, FAM47E-STBD1, IL1RAP, PARP3, CNPY2, ZNF398, PTPRK, SLC2A8, DOC2GP, MIPEP, CFAP251, THSD1P1, SUMF2, GAS2, DUSP4, TEN1-CDK3, MOB1B, SLC31A2,
RPF2, TMEM134, IFI27L2, ELF3, ZNF620, SCN3A, ABCD4, BAG1, MOGS, COG8, ALAS1, PRDM1, MND1, SF3A3, MYO9A, CDNF, DTWD1, MIR636, SLC25A15, DPY19L1, FOXM1, CHRNA7, ANXA7, ACSL6, DRAM1,
CGB1, BCL2L1, PELI2, MIF4GD, NUDT17, TGM2, FXR2, ANKRD2, NBPF10, AP1S3, CPAP, ZNF180, HBQ1, B4GALNT2, JAGN1, NDUFB3, GATAD1, PSMC3IP, SNX19, HOMER1, CDK17, COQ10A, SYTL2, UTP25, RBPJL,
SNHG11, ATL1, GLB1L3, PPP1R21, GUCY2EP, SNORD50A, TUBBP5, FYN, POLM, PEX1, DNM1, LYPD6B, ATP6V0E2, ADAM22, TBC1D20, ANAPC7, FAM149B1, ZNF22, TLL2, CPE, TTC33, BTBD17, ITM2C, PNPLA4, EPOR,
RPP14, SCARA5, NFASC, ZNF691, SLC29A3, ALDH5A1, SKIL, AFMID, LAMC1, SOCS5, NUMB, MIR2277, CREBBP, TNR, RSL24D1, PRCP, LDB1, NCOA4, MAP3K5, GUK1, PDCL3, LIN9, SGPL1, AP4B1, FAM8A1,
CAB39, EP400, GEM, DSTN, RBM45, ACBD6, PDS5A, ZNF786, ZNF638, CWF19L2, WDR93, FLT3LG, CD24, WNK1, ABCA15P, ACCS, MTDH, CAD, STK17B, GFM1, PLS1, ADAP1, TUBGCP5, NCOA3, RSBN1L,
GAB1, ZNF282, AMFR, CBS, FOXN2, TWSG1, CERCAM, NOL11, OVCA2, CCNYL1, SCG2, ACTR5, PARP1, ZNF767P, IL6R, BUD13, PLXNB3, TPPP3, CSPP1, CGRRF1, SLC48A1, TUBE1, KDELR1, VCF1, MAPK1,
FMNL2, LIMK2, GTPBP4, CHEK2, CHCHD5, FTSJ3, C1QL4, LXN, POLE4, GAA, ALKBH5, PSMB4, LIPA, UBE2Z, RHOC, EXOG, LAMB2, FLNA, TUFM, SARAF, IFI35, SMARCC2, NAT10, TM7SF3, ALOXE3,
PCDHB10, CEP120, HAUS6, SH3PXD2A, MSL1, PLPP6, EPB41L2, RIC8B, ATG16L2, USP15, SLC25A22, HOMER3, GEMIN7, NGFR, N4BP1, DGAT2, ATAD2B, GSTA2, APOL4, GALK1, SPECC1, TLCD5, PRPF40B, MLNR, TAF12,
ZSCAN21, FAM43A, FAM66C, AFF1, PIGO, RAB21, CDS2, SPG11, MCF2L-AS1, RAD51D, STIP1, POLR3B, CDC37L1, LMNB2, NFKBIL1, MOB3A, PMS2P5, RNF216, ANKIB1, FLOT2, EIF2D, CSTF3, MB, BNIP3L, IL6ST,
CEP192, NMT2, RBM12, IBA57, GRK4, KIFBP, TMC4, TMEM208, RBM34, SPRED2, RANBP17, UTP6, NEDD4, FBLN1, STAU2, SPHK2, ACTR3C, DMAC2, COMMD6, EZR, CCDC77, RUFY4, RAB11A, SLC17A1, PIN1,
MAP7, NOL7, KCNJ11, THUMPD1, GMPS, RTN3, FABP1, SRF, TNS3, ALDH6A1, GYG1, METTL2A, YY1AP1, ATOX1, ZNF555, GUSBP4, SRXN1, ZNF565, CAPRIN1, RNF141, PLOD3, TAMM41, POLR1H, CGB2, MECR,
IER5L, IRF9, BORCS5, C1RL, CHAC1, PSMD6, TAF15, TMEM131L, AKR1A1, EDAR, ADNP, SPOCK1, RAB6A, CUEDC2, USP2, KLHL35, SMPD2, SNRPD1, TAB1, GGT7, AAAS, OXR1, DIP2B, NRG2, CNNM3,
XRN2, ERGIC3, IRAK4, NOB1, RPS20, BCAR3, CLUL1, RTN4R, GPKOW, NBN, WDR70, ALKBH4, HSD3B7, LRIG3, RPL26, CSDE1, SNX10, NOD1, SNAR-G2, TPD52L1, GRPR, COQ10B, MIR22, TRPC4AP, DUSP12,
TMEM135, ZNF140, BDH2, CASP2, VGLL2, TTC5, FAM171B, MRPL38, DCP1B, MIR1281, ADPRS, SRSF9, KIAA1191, AXIN1, LCN10, HPS3, GSTZ1, VPS13D, POLR2H, MIR148A, LAMA3, DUSP2, BLOC1S5, ARL4A, PPME1,
ZNF417, ZRANB2, KCNT1, PRDX5, SLC25A38, FRG1, SEMA3G, SGCZ, COIL, NUS1, IL12A, POLR3A, SLC7A6OS, XTBD1, SLC25A51, NHEJ1, EXOSC6, VTI1A, MIR152, ZC4H2, HMGB3P1, POLH, GAMT, MIR1322, VPS8,
AAMP, DDX47, PUDP, CRBN, MTCH2, SSRP1, NDUFB7, LGALS2, STK4, MED4, DDX6, INKA2, NEURL2, CDC42SE1, DFFB, MPP2, PGLYRP4, TRPT1, GALNT4, PCGF6, CD80, FHIP2A, YDJC, FLRT3, FOXA3,
NXPH3, TEX261, SCARNA2, TGOLN2, HYCC2, RNF7, RUBCN, ZCCHC4, NMU, CILK1, RNF39, PDZD9, PDSS2, ZNF697, ZC2HC1A, ZC3H7B, ESM1, RPRM, RNF146, FBXO6, MIR4643, RASGRP1, TRIM14, ZBTB6, SCO1,
ARL2-SNX15, MAPKBP1, RWDD4, NCBP2, RFESD, SPRYD7, MAPK8IP1, USP38, ZNF385A, MRGPRF, ANKRD31, PTGR2, RSAD1, FBXO47, HARS1, HINT3, NFS1, CELF1, UBXN4, HMOX1, PRAME, AQP10, KAT6B, TIMCC, THOC5,
ZSWIM8, FASTKD5, ECHDC2, QSER1, ZCCHC9, LSM11, SNRPE, TLR10, PTPRU, JAK2, PYGO2, NELFA, HINT1, TRIOBP, POMC, TMT1B, STEAP2, PTPN1, MARCHF8, SLC35A1, MEST, MDP1, ERBB3, DDAH2, SVIL,
CEP135, CYRIB, GATB, UTP23, TK1, KIF20B, PPP4C, ISOC1, TTC13, PABPC4, SLC66A3, EEF1AKMT2, DENR, STEAP1, SCAMP1, MYO1D, ECE2, KAT5, ERICH6, MARCHF7, UNC50, ABHD8, B3GLCT, KRI1, B4GALT1,
MAN2A1, FAF1, ZDHHC5, EEF2K, LRRC36, SLC13A2, TLX1, RNF150, HECW2, GSDME, CXCL2, TRAM1, C1S, MRPL21, BTBD18, PIH1D2, MAP3K1, ATP12A, ERCC6L2-AS1, CLUHP3, LINC01816, NAA80, FGD6, MIMS1, PAK1,
NDUFAF4, AGAP2-AS1, KIF15, NIPSNAP2, CAB39L, AGO1, LRIF1, SREBF2, ROR1, METAP1, MRPL39, TOMM7, MRM1, RNF31, RAB24, NFKBIA, RSPH3, EAF2, TMC7, NOP10, CASP3, FLNB, PFDN4, ITGA2, TOX4,
LIMA1, TLCD1, OSBPL7, RPL23AP82, PCP4, OGDHL, ATG16L1, GCA, MAP4K5, RPL36, RBPJ, PPP1R37, NLE1, CYP4V2, RHCG, YTHDF2, SP4, CCM2, LRRC20, TAFA2, ACO1, LRRC15, SPATA20, ADAMTS9, PREP,
SRRM3, INPP5F, ANK3, LIX1, CCBE1, GPRIN1, NFE2L3, NSMCE1, PRMT7, PPIF, AGFG1, KDM3B, DRG2, NRTN, BAIAP2, FRY, CALB2, VPS13C, NAA20, ABR, NKTR, PEMT, TBX1, NAPB, ERLIN2,
DENND4B, GPHA2, CHN1, WSCD2, PIGH, FAM171A2, PIPOX, EXD3, STX16, P4HA3, CHAC2, CYFIP2, ZNF485, MELTF, OAF, AGAP2, BRIX1, STAM2, ZNF83, PDS5B, ACP2, EXD1, ERP29, TTC7B, NBEA,
ABCC10, P2RY2, UBR7, TSC2, THYN1, GATA6, UBAC1, CD82, MCM3AP-AS1, OAT, SH3RF1, FADD, AQP3, PAK6, NR4A3, MTMR6, BECN1, SPRY4, FBXO4, SCAP, MRPL53, FRG1BP, CCDC63, FAM225B, ATN1,
MYO18A, KRIT1, EPRS1, CLOCK, VPS18, PCGEM1, PRPF18, ATXN7L1, B4GALNT1, MTMR9, NSG2, CBLC, EEF1A2, SLC22A17, CENPBD1P, SLC30A5, ECI1, ANO6, FGFBP2, TRAPPC5, MPZL3, METTL2B, FCSK, TSLIG3C, H3C2,
CIAO3, ZNF594, HCG11, FA2H, AKAP1, POM121, KRTCAP3, ZBTB45, MTIF2, ANKRD20A5P, TUBB2A, KYAT1, CYP2U1, DDX18, RBBP6, API5, WRAP73, CHGB, MIR330, CRB2, PLCB3, ADD2, YIF1A, BATF2, MRPL55,
RABGGTA, FHIT, MRM3, FSD1L, PARM1, SLC38A4, TATDN3, NCAPG2, POLDIP2, VSIG10, SRPK1, POLR2F, RAB2B, NECAP2, XPO5, ATP5ME, JDP2, BIRC2, COG2, CAND1, MAT1A, PIGT, MRPS2, ZNF554, IKZF3,
RERG, DRC4, AANAT, ZNF611, GTF2I, LMBR1L, DNLZ, CASK, MIR3196, MKKS, CENPF, MRPL34, DNMT3A, SLC38A11, RHOT2, SH3GLB1, CDCA8, EID2B, HECTD2, CRCP, ATP6V1G2, PXYLP1, KLHL27, PRKCG, PDE3B,
SLC25A48, EHD1, DKK1, MAP3K15, ACOT13, SAAL1, POLDIP3, ABCB7, MLLT3, NOM1, OCRL, NAAA, STAG2, TMX1, ZDHHC6, ARMC5, SNAPC5, KIAA1143, ALKBH2, HARS2, BOD1L1, PRDX3, NTPCR, U2AF1, OSBPL6

Experiment (factor, cell type, genome): CTCF CACO2 HG19
